# recycling endosome (GO:0055037)

Organism: Rattus norvegicus
Source: miEAA, GO Annotations indirect mature

microRNAs (1):
- rno-miR-195-5p
